Organism: Mus musculus
Source: CellMarker 2.0
Tissue: Lymph node
Condition: normal

Marker genes (7):
- Cd19 (CD19 antigen): experiment (PMID 25186098, 30772378, 33589839)
- Cd3e (CD3 antigen, epsilon polypeptide): reported as CD3; experiment (PMID 30772378)
- Cr2 (complement receptor 2): reported as CD21; experiment (PMID 34435359)
- Fcer1g (Fc receptor, IgE, high affinity I, gamma polypeptide): reported as CD23; experiment (PMID 34435359)
- Ms4a1 (membrane-spanning 4-domains, subfamily A, member 1): experiment (PMID 33589839)
- Ptprc (protein tyrosine phosphatase receptor type C): reported as B220; experiment (PMID 25186098, 34435359)
- TCRβ: experiment (PMID 30772378)

Cell type: B cell, Lymph node
Cell Ontology: CL:0000236
Papers: Single-Cell Analysis of Diverse Pathogen Responses Defines a Molecular Roadmap for Generating Antigen-Specific Immunity. Cell systems 2019 (PMID 30772378) | Immunophenotyping does not improve predictivity of the local lymph node assay in mice. Journal of applied toxicology : JAT 2014 (PMID 25186098) | Joint probabilistic modeling of single-cell multi-omic data with totalVI. Nature methods 2021 (PMID 33589839) | LncRNA00492 is required for marginal zone B-cell development. Immunology 2021 (PMID 34435359)
